Organism: Homo sapiens
Source: DrugCentral

Targets (4):
- ADRB2 (adrenoceptor beta 2): antagonist; mechanism of action; pKi 7.5; gpcr
- ADRB1 (adrenoceptor beta 1): antagonist; mechanism of action; pKi 8.5; gpcr
- ADRB3 (adrenoceptor beta 3): antagonist; pKi 5.66; gpcr
- HTR1A (5-hydroxytryptamine receptor 1A): pKi 8; gpcr

Compound: nebivolol
